# GGACUGC

Organism: Homo sapiens
Source: miEAA, miRBase Seed family mature

microRNAs (1):
hsa-miR-1288-3p
